GO term: membrane repolarization
Species: Bos taurus
Database: Gene Ontology annotations
Description: The process in which ions are transported across a membrane such that the membrane potential changes in the repolarizing direction, toward the steady state potential. For example, the repolarization during an action potential is from a positive membrane potential towards a negative resting potential.
Identifier: GO:0086009
Parent terms: is a regulation of membrane potential
Child terms with annotated genes: membrane repolarization during action potential (6); cardiac muscle cell membrane repolarization (6)
Aspect: biological process
Evidence codes: IEA electronic annotation

Genes annotated directly: involved in, IEA (4):
ATP1B3, KCNH2, KCNQ1, SLC24A4

Further genes annotated to more specific terms (4):
SCN2B KCNJ5 KCNJ2 KCNA5
